Abnormal Hindbrain Development (MP:0006108)
Mus musculus, Enrichr library KOMP2 Mouse Phenotypes 2022

Set type: genes associated with a phenotype
Resource: https://www.mousephenotype.org/

Genes (32):
- Ift43 (intraflagellar transport 43)
- Junb (jun B proto-oncogene, AP-1 transcription factor subunit)
- Pigq (phosphatidylinositol glycan anchor biosynthesis, class Q)
- Faf2 (Fas associated factor family member 2)
- Sfmbt2 (Scm-like with four mbt domains 2)
- Rgl1 (ral guanine nucleotide dissociation stimulator,-like 1)
- Hibch (3-hydroxyisobutyryl-Coenzyme A hydrolase)
- Bmp4 (bone morphogenetic protein 4)
- Atp1b3 (ATPase, Na+/K+ transporting, beta 3 polypeptide)
- Glmn (glomulin, FKBP associated protein)
- Slc30a9 (solute carrier family 30 (zinc transporter), member 9)
- Dennd1a (DENN domain containing 1A)
- Slc39a4 (solute carrier family 39 (zinc transporter), member 4)
- Pole2 (polymerase (DNA directed), epsilon 2 (p59 subunit))
- Rnf31 (ring finger protein 31)
- Alg10 (ALG10 alpha-1,2-glucosyltransferase)
- Fhod3 (formin homology 2 domain containing 3)
- Nr6a1 (nuclear receptor subfamily 6, group A, member 1)
- Zmym2 (zinc finger, MYM-type 2)
- Actr5 (ARP5 actin-related protein 5)
- Afdn (afadin, adherens junction formation factor)
- Sox4 (SRY (sex determining region Y)-box 4)
- Ipo9 (importin 9)
- Got2 (glutamatic-oxaloacetic transaminase 2, mitochondrial)
- Egr1 (early growth response 1)
- Grhl2 (grainyhead like transcription factor 2)
- Chchd1 (coiled-coil-helix-coiled-coil-helix domain containing 1)
- Slc35b4 (solute carrier family 35, member B4)
- Taf12 (TATA-box binding protein associated factor 12)
- Ankmy2 (ankyrin repeat and MYND domain containing 2)
- Sufu (SUFU negative regulator of hedgehog signaling)
- Rad9a (RAD9 checkpoint clamp component A)
